TG(14:0/18:3(9Z,12Z,15Z)/22:2(13Z,16Z))
Homo sapiens, Harmonizome dataset HMDB Metabolites of Enzymes

Link: http://www.hmdb.ca/metabolites/HMDB42771
Set type: metabolite
Association: protein-metabolite associations by manual literature curation
Measurement: association by literature curation

Genes (34):
APOA1, APOA4, APOA5, APOB, APOC3, APOE, CD36, CEL, CES1, CETP, CPT1A, CPT1B, CPT2, DGAT1, DGAT2, LIPA, LIPC, LIPE, LIPF, LIPG, LPL, MGLL, MOGAT1, MOGAT2, MOGAT3,
MTTP, P4HB, PLB1, PNLIP, PNLIPRP1, PNLIPRP2, PNPLA3, PNPLA4, SLC27A1
